# Sil-tg/wt-down-Sig interval

Organism: Homo sapiens
Source: Enrichr library Enrichr Users Contributed Lists 2020
Set type: gene lists contributed by users
Resource: https://maayanlab.cloud/Enrichr

Genes (42):
OAT, SPCS1, ATP2A3, TPM3, HNRNPA2B1, TBCA, TPP1, CEPT1, DPYSL2, INPP1, ATP6V1F, TF, CAMK1, EHD4, GMPPB, IFITM3, DDT, PSMD12, CD47, G3BP1, MYO1C, SCAMP2, IFITM2, PFKM, DDTL,
SYK, CDC42, ALB, MBNL1, ACLY, GDA, B2M, TPM1, SNAP23, CDS2, MATN3, VAMP3, MYH14, GSTP1, LCP2, RRAS, PLCG2
